# negative regulation of long-term synaptic potentiation

Organism: Rattus norvegicus
Source: Gene Ontology annotations
Aspect: biological process
Evidence codes: IBA biological aspect of ancestor; IDA direct assay; IEA electronic annotation; IMP mutant phenotype; ISO sequence orthology; ISS sequence or structural similarity; NAS non-traceable author statement

Any process that stops, prevents or reduces the frequency, rate or extent of long-term synaptic potentiation.

Genes annotated directly (14):
- Abl1 (ABL proto-oncogene 1, non-receptor tyrosine kinase): involved in, IEA; ISO
- Adora1 (adenosine A1 receptor): involved in, IMP PMID:14596853
- Ager (advanced glycosylation end product-specific receptor): involved in, IBA; ISO
- Apoe (apolipoprotein E): involved in, ISO
- App (amyloid beta precursor protein): involved in, IEA; ISO
- C11h22orf39 (similar to human chromosome 22 open reading frame 39): involved in, ISO
- Cx3cr1 (C-X3-C motif chemokine receptor 1): involved in, IMP PMID:23855980
- Epha4 (Eph receptor A4): involved in, IEA; ISO
- Fam107a (family with sequence similarity 107, member A): involved in, ISS; ISO
- Fxr1 (FMR1 autosomal homolog 1): involved in, ISS; ISO
- Ppp1r9a (protein phosphatase 1, regulatory subunit 9A): involved in, IMP PMID:16899074
- Prnp (prion protein): involved in, IDA (occurs in hippocampal formation) PMID:21593310
- Ptn (pleiotrophin): involved in, ISS; ISO
- Tyrobp (transmembrane immune signaling adaptor Tyrobp): involved in, ISO

Complexes and other annotated entities (4):
- Amyloid-beta protein 40 oligomeric complex: involved in, NAS PMID:19242475
- Amyloid-beta protein 40/42 complex: involved in, NAS PMID:18568035
- Amyloid-beta protein 40/42 oligomeric complex: involved in, NAS PMID:19242475
- Amyloid-beta protein 42 oligomeric complex: involved in, NAS PMID:19242475

Identifier: GO:1900272
Synonyms: down regulation of long-term synaptic potentiation; down-regulation of long-term synaptic potentiation; downregulation of long-term synaptic potentiation
Parent terms: is a negative regulation of biological process; is a regulation of long-term synaptic potentiation
Regulates: negatively regulates long-term synaptic potentiation
